Gene set: dental pulp disease
Species: Homo sapiens
Database: Harmonizome dataset DISEASES Text-mining Gene-Disease Association Evidence Scores
Set type: disease
Association: gene-disease associations from automated text-mining of biomedical literature
Measurement: association by text-mining

Genes (111):
- KRI1 (KRI1 homolog)
- ECSIT (ECSIT signaling integrator)
- NPS (neuropeptide S)
- CES3 (carboxylesterase 3)
- TAC1 (tachykinin precursor 1)
- SLC75A1 (solute carrier family 75 member 1)
- AMELY (amelogenin Y-linked)
- TRPV1 (transient receptor potential cation channel subfamily V member 1)
- AMELX (amelogenin X-linked)
- CALCA (calcitonin related polypeptide alpha)
- DSPP (dentin sialophosphoprotein)
- DEFB104B (defensin beta 104B)
- SLCO2A1 (solute carrier organic anion transporter family member 2A1)
- MMP1 (matrix metallopeptidase 1)
- KNG1 (kininogen 1)
- IL1A (interleukin 1 alpha)
- AMY1B (amylase alpha 1B)
- AMY1A (amylase alpha 1A)
- AMY1C (amylase alpha 1C)
- MMP3 (matrix metallopeptidase 3)
- KDM6B (lysine demethylase 6B)
- CES2 (carboxylesterase 2)
- CXCL8 (C-X-C motif chemokine ligand 8)
- AMBN (ameloblastin)
- CCL13 (C-C motif chemokine ligand 13)
- SCN8A (sodium voltage-gated channel alpha subunit 8)
- GML (glycosylphosphatidylinositol anchored molecule like)
- CPEB1 (cytoplasmic polyadenylation element binding protein 1)
- NPY (neuropeptide Y)
- NT5C2 (5'-nucleotidase, cytosolic II)
- TRPV2 (transient receptor potential cation channel subfamily V member 2)
- SCN10A (sodium voltage-gated channel alpha subunit 10)
- EPHA7 (EPH receptor A7)
- TLR4 (toll like receptor 4)
- IL1B (interleukin 1 beta)
- TNF (tumor necrosis factor)
- P2RX3 (purinergic receptor P2X 3)
- HGF (hepatocyte growth factor)
- CCR6 (C-C motif chemokine receptor 6)
- DIO2 (iodothyronine deiodinase 2)
- BMP7 (bone morphogenetic protein 7)
- CD68 (CD68 molecule)
- PSTPIP1 (proline-serine-threonine phosphatase interacting protein 1)
- AIM2 (absent in melanoma 2)
- PTGS2 (prostaglandin-endoperoxide synthase 2)
- CCL20 (C-C motif chemokine ligand 20)
- RBMS1 (RNA binding motif single stranded interacting protein 1)
- AOC2 (amine oxidase copper containing 2)
- SPSB1 (splA/ryanodine receptor domain and SOCS box containing 1)
- CES1 (carboxylesterase 1)
- TRPM8 (transient receptor potential cation channel subfamily M member 8)
- CMA1 (chymase 1)
- MMP2 (matrix metallopeptidase 2)
- FOS (Fos proto-oncogene, AP-1 transcription factor subunit)
- SACS (sacsin molecular chaperone)
- GNB1 (G protein subunit beta 1)
- TLR2 (toll like receptor 2)
- NOVA2 (NOVA alternative splicing regulator 2)
- EDA (ectodysplasin A)
- IL6 (interleukin 6)
- CDIPT (CDP-diacylglycerol--inositol 3-phosphatidyltransferase)
- NOD1 (nucleotide binding oligomerization domain containing 1)
- MMD (monocyte to macrophage differentiation associated)
- SP7 (Sp7 transcription factor)
- FDPS (farnesyl diphosphate synthase)
- HDC (histidine decarboxylase)
- TIMP1 (TIMP metallopeptidase inhibitor 1)
- EIF2AK3 (eukaryotic translation initiation factor 2 alpha kinase 3)
- IL1R1 (interleukin 1 receptor type 1)
- IBSP (integrin binding sialoprotein)
- FGF2 (fibroblast growth factor 2)
- SCN3A (sodium voltage-gated channel alpha subunit 3)
- ABCC4 (ATP binding cassette subfamily C member 4 (PEL blood group))
- MIR221 (microRNA 221)
- DECR1 (2,4-dienoyl-CoA reductase 1)
- FBN2 (fibrillin 2)
- CARD17P (caspase recruitment domain family member 17, pseudogene)
- SCN4A (sodium voltage-gated channel alpha subunit 4)
- WNT5A (Wnt family member 5A)
- HAND2 (heart and neural crest derivatives expressed 2)
- SPG7 (SPG7 matrix AAA peptidase subunit, paraplegin)
- AOC3 (amine oxidase copper containing 3)
- FGF1 (fibroblast growth factor 1)
- TIMP2 (TIMP metallopeptidase inhibitor 2)
- PER3 (period circadian regulator 3)
- THY1 (Thy-1 cell surface antigen)
- HBA1 (hemoglobin subunit alpha 1)
- CCL2 (C-C motif chemokine ligand 2)
- VCAN (versican)
- HBA2 (hemoglobin subunit alpha 2)
- SPP1 (secreted phosphoprotein 1)
- PTGES (prostaglandin E synthase)
- CXCL10 (C-X-C motif chemokine ligand 10)
- SOD2 (superoxide dismutase 2)
- TACR1 (tachykinin receptor 1)
- CNTNAP1 (contactin associated protein 1)
- CASP9 (caspase 9)
- PDLIM7 (PDZ and LIM domain 7)
- FBN1 (fibrillin 1)
- HMGCR (3-hydroxy-3-methylglutaryl-CoA reductase)
- BMP4 (bone morphogenetic protein 4)
- CTSK (cathepsin K)
- NANOG (Nanog homeobox)
- GLS2 (glutaminase 2)
- RUNX2 (RUNX family transcription factor 2)
- BMP2 (bone morphogenetic protein 2)
- PGF (placental growth factor)
- CHGA (chromogranin A)
- MCAM (melanoma cell adhesion molecule)
- HIF1A (hypoxia inducible factor 1 subunit alpha)
- GLUL (glutamate-ammonia ligase)
